GO term: sodium ion transmembrane transport
Species: Escherichia coli K-12
Database: Gene Ontology annotations
Description: A process in which a sodium ion is transported from one side of a membrane to the other by means of some agent such as a transporter or pore.
Identifier: GO:0035725
Synonyms: sodium ion membrane transport
Parent terms: is a sodium ion transport; is a monoatomic cation transmembrane transport
Child terms with annotated genes: sodium ion export across plasma membrane (2); sodium ion import across plasma membrane (1)
Aspect: biological process
Evidence codes: IEA electronic annotation; NAS non-traceable author statement

Genes annotated directly (3):
- ybhS (ABC exporter membrane subunit YbhS): involved in, NAS PMID:32390957
- ybhF (ABC exporter ATP binding subunit YbhF): involved in, NAS PMID:32390957
- ybhR (ABC exporter membrane subunit YbhR): involved in, NAS PMID:32390957

Genes annotated directly: involved in, IEA (9):
bcr, yaaJ, yjbB, melB, chaA, nhaA, nhaB, mdfA, yrbG

Complexes and other annotated entities (1):
- Sodium/lithium ABC transporter complex: involved in, NAS PMID:32390957

Further genes annotated to more specific terms (3):
- mdtM (multidrug efflux pump/bile salt:H(+) antiporter/Na(+):H(+) antiporter/K(+):H(+) antiporter)
- yjcE (putative transporter YjcE)
- panF (pantothenate:Na(+) symporter)
